# AGK

Organism: Homo sapiens
Source: Harmonizome dataset Pathway Commons Protein-Protein Interactions
Set type: interacting protein
Association: protein-protein associations from low-throughput or high-throughput protein-protein interaction data
Measurement: association by data aggregation

acylglycerol kinase. The protein encoded by this gene is a mitochondrial membrane protein involved in lipid and glycerolipid metabolism. The encoded protein is a lipid kinase that catalyzes the formation of phosphatidic and lysophosphatidic acids. Defects in this gene have been associated with mitochondrial DNA depletion syndrome 10. [provided by RefSeq, Feb 2012] (NCBI Entrez Gene Database, 55750)

Genes (1414):
AARS2, AASS, ABCA1, ABCA9, ABCB1, ABCB7, ABI1, ABR, ABRA, ACACA, ACACB, ACAD9, ACADVL, ACAP2, ACOT11, ACOT8, ACOT9, ACSF2, ACTB, ACTC1, ACTN4, ADAM10, ADAMTS20, ADNP, ADRM1,
AFG3L2, AGO2, AGO3, AGO4, AGPAT1, AHNAK, AHNAK2, AIDA, AIFM1, AIFM2, AJAP1, AKAP8L, AKT1S1, ALDH18A1, ALDH1B1, ALDH1L2, ALDH2, ALG1, ALPK3, ANAPC7, ANKFY1, ANKRD11, ANLN, ANXA1, ANXA11,
ANXA2, ANXA3, ANXA4, ANXA5, ANXA6, ANXA7, ANXA9, AP1G1, AP1M2, AP1S1, AP2A1, AP2A2, AP2B1, AP2M1, AP3B1, AP3D1, AP3M1, AP3S1, AP4B1, APPL2, ARAF, ARAP1, ARAP3, ARCN1, ARF1,
ARF4, ARF6, ARFGAP1, ARFGEF1, ARFGEF2, ARFRP1, ARG1, ARHGAP1, ARHGAP17, ARHGAP18, ARHGAP35, ARHGAP8, ARHGEF1, ARHGEF10L, ARHGEF2, ARHGEF26, ARID4B, ARID5B, ARL1, ARL15, ARL2, ARL5A, ARL6IP1, ARL8A, ARL8B,
ASAH1, ASPH, ASPSCR1, ATAD3A, ATAD3B, ATG3, ATG5, ATG7, ATM, ATP1A1, ATP2A2, ATP5F1A, ATP5F1B, ATP5F1C, ATP5ME, ATP5MF, ATP5MG, ATP5MK, ATP5PB, ATP5PD, ATP5PO, ATP6V0C, ATP6V0D1, ATP6V1A, ATP6V1B2,
ATP6V1C1, ATP6V1C2, ATP6V1D, ATP6V1E1, ATP6V1G1, ATP6V1H, ATR, ATXN10, AURKB, BAG2, BAHCC1, BAIAP2, BAZ1A, BAZ1B, BCAP29, BCAP31, BCCIP, BET1, BICRA, BIN1, BLOC1S1, BLOC1S2, BLOC1S4, BLOC1S5, BLOC1S6,
BMI1, BNIP1, BPTF, BRD10, BRWD1, BSG, BUB1, C1QBP, C4A, CAB39, CACNA1G, CACYBP, CAD, CADPS2, CALCOCO2, CALD1, CALM1, CALR, CANX, CASK, CAVIN3, CBFB, CCDC50, CCDC85C, CCM2L,
CCND1, CCT2, CCT3, CCT4, CCT5, CCT6A, CDC23, CDC26, CDC42, CDC42BPB, CDC42BPG, CDC42EP1, CDC42SE2, CDC5L, CDIPT, CDK1, CDK11A, CDK4, CDK5, CDK5RAP2, CDV3, CENPV, CEP170, CEP55, CEPT1,
CFAP91, CFL1, CHAF1B, CHCHD1, CHD3, CHD4, CHEK1, CHMP1A, CHMP1B, CHMP2A, CHMP5, CHMP6, CHP1, CIB1, CISD2, CKAP4, CKAP5, CLASP2, CLCN7, CLEC11A, CLN5, CLN6, CLPB, CLPP, CLPX,
CLSTN1, CLTA, CLTC, CNN2, CNOT11, CNOT4, CNPY3, CNTN5, COG3, COG4, COG5, COMMD3, COPA, COPB1, COPB2, COPE, COPG1, COPG2, COPZ1, COQ8A, COX4I1, COXFA4, CPLX1, CPNE1, CPNE3,
CPSF2, CPT2, CROCC, CSF1, CSMD2, CSNK1A1, CSNK1D, CSNK2A2, CTBP1, CTNNB1, CTNND1, CTR9, CTSA, CUL3, CUX1, CYB5R3, CYBA, CYP2U1, DACT1, DAP3, DARS1, DBT, DCTN2, DCTN3, DDB1,
DDOST, DDX24, DDX28, DDX47, DDX51, DDX6, DENND3, DENND6B, DGKK, DGKQ, DHX30, DHX58, DIAPH1, DIDO1, DIP2B, DIRAS2, DLD, DNAH8, DNAJA1, DNAJA2, DNAJA3, DNAJA4, DNAJB1, DNAJB11, DNAJB12,
DNM1L, DNM2, DNMBP, DOCK1, DOCK5, DOCK6, DOP1B, DPM1, DST, DTNBP1, DUSP15, DUSP3, DYNC1H1, DYNC1I2, DYNC1LI1, DYNC1LI2, DYNLL1, DYNLRB1, ECH1, ECI1, ECPAS, ECSIT, EEF1A1, EEF1G, EGFR,
EHD1, EHD4, EHHADH, EIF2B1, EIF2B2, EIF2B3, EIF2B4, EIF2B5, EIF2D, EIF3B, EIF3H, EIF3I, EIF4B, ELFN1, ELMO3, ELOC, EMD, EP400, EPB41L2, EPB41L5, EPC1, EPHA2, EPHB2, EPRS1, EPS8,
EPS8L2, EPS8L3, ERAL1, ERBB3, ERBIN, ERGIC1, ERGIC2, ERGIC3, ERLIN1, ERLIN2, ERP44, ESYT2, ETFA, ETV3, ETV6, EXOC1, EXOC2, EXOC3, EXOC4, EXOC5, EXOC6, EXOC7, EXOC8, EXOSC1, EXPH5,
FAF2, FAM117B, FANCI, FANCM, FAR1, FARS2, FASTKD1, FASTKD2, FBXO6, FERMT1, FERMT3, FGD3, FGD4, FIG4, FKBP8, FLAD1, FLII, FLNA, FLNB, FLOT1, FN1, FNBP1L, FOSL2, FOXC2, FOXK1,
FOXK2, FRMD6, FRMPD3, FRMPD4, FZD10, FZR1, GAA, GABRR1, GADD45GIP1, GALC, GALK1, GANAB, GAPVD1, GATAD2A, GBA1, GBF1, GCDH, GCN1, GDI2, GEMIN5, GFPT1, GIGYF2, GLDC, GLUD1, GLYR1,
GM2A, GNA11, GNAI1, GNAI2, GNAI3, GNAQ, GNAS, GNB1, GOLGA7, GOLIM4, GOLPH3, GOLPH3L, GOLT1B, GOPC, GOSR1, GOSR2, GPR158, GPRC5A, GRB2, GRIPAP1, GRPEL1, GRSF1, GRTP1, GSK3B, GTF3C1,
GTF3C3, GTF3C4, GTF3C5, GTF3C6, GTPBP1, GTPBP10, H1-1, H2AC4, H2AZ1, H2BC14, H3-3A, HACD3, HADHA, HADHB, HARS2, HAUS1, HAUS3, HAX1, HCFC1, HCFC2, HCK, HDHD5, HEATR1, HGS, HIGD1A,
HIP1, HIP1R, HIRA, HK1, HLA-B, HLA-C, HNRNPC, HNRNPDL, HNRNPF, HNRNPH1, HNRNPM, HOOK1, HOOK2, HOXA10, HOXB5, HSD17B10, HSD17B12, HSD17B4, HSP90AA1, HSP90AB1, HSPA1B, HSPA4, HSPA4L, HSPA5, HSPA8,
HSPA9, HSPB1, HSPBP1, HSPD1, HSPH1, HTT, HUWE1, HYOU1, IARS1, IFIH1, IGF2BP1, IGF2BP2, IL16, IL1B, ILK, ILKAP, IMMT, IMPDH2, INSM1, IPCEF1, IPO7, IPO8, IQGAP1, IQGAP2, IQGAP3,
IRF9, IRS4, ISCA1, IST1, ITGAL, ITPK1, JAK1, JUN, KALRN, KANK2, KARS1, KCNG3, KDELR2, KHDRBS1, KIAA0319, KIF11, KIF12, KIF1A, KIF20B, KIF2A, KIF4A, KIF5B, KIFC1, KLC1, KLC2,
KLC4, KLF10, KMT2A, KNTC1, KPNA2, LAGE3, LAMP1, LAMP2, LAMTOR3, LANCL1, LARS1, LBX2, LCN12, LEMD3, LETM1, LGALS1, LGALS7B, LGMN, LGR5, LIMS1, LIN7C, LMO7, LONP1, LOX, LRBA,
LRCH4, LRP10, LRP1B, LRPPRC, LSG1, LUZP1, LYN, LYPLAL1, LZTR1, MAD2L1, MAGEB10, MAGED1, MAGED2, MAGI1, MAIP1, MALSU1, MAP1A, MAP1S, MAP2K2, MAP2K3, MAP2K4, MAP3K1, MAP3K5, MAP3K7, MAP7D1,
MAPK1, MAPK13, MAPK14, MAPK3, MAPK7, MAPK8, MAPK8IP3, MAPKAPK2, MAPKAPK3, MAPRE1, MARK2, MARS1, MAST4, MAT2A, MATN4, MAX, MBD3, MCAT, MCCC2, MCF2L2, MCM2, MCM4, MCTP2, MCU, ME2,
MED12L, METTL17, MFHAS1, MGME1, MIB1, MICOS13, MIDEAS, MLF2, MMAB, MMUT, MOB1B, MON2, MOSPD2, MOV10, MRGBP, MRM1, MRM3, MRPL1, MRPL10, MRPL11, MRPL12, MRPL13, MRPL14, MRPL15, MRPL16,
MRPL17, MRPL18, MRPL19, MRPL2, MRPL20, MRPL21, MRPL22, MRPL24, MRPL27, MRPL28, MRPL3, MRPL32, MRPL37, MRPL39, MRPL4, MRPL40, MRPL41, MRPL43, MRPL44, MRPL46, MRPL47, MRPL48, MRPL49, MRPL50, MRPL51,
MRPL54, MRPL55, MRPL58, MRPL9, MRPS10, MRPS11, MRPS14, MRPS15, MRPS16, MRPS17, MRPS18A, MRPS18B, MRPS2, MRPS21, MRPS22, MRPS23, MRPS24, MRPS25, MRPS26, MRPS27, MRPS28, MRPS30, MRPS31, MRPS34, MRPS35,
MRPS5, MRPS6, MRPS7, MRPS9, MRRF, MRTFA, MTA1, MTA2, MTG1, MTHFD2, MTIF2, MTOR, MTPAP, MTRES1, MTRF1, MUC3A, MUC5AC, MVB12A, MVP, MYC, MYCBP, MYH9, MYO18A, MYO1D, MYO6,
MYO7B, MYOF, NAAA, NAGLU, NAIP, NAPA, NAPG, NAV3, NCAPG, NCOR1, NCOR2, NCSTN, NDUFA13, NDUFA8, NDUFA9, NDUFAF3, NDUFS1, NDUFS2, NDUFS3, NDUFS8, NDUFV1, NEDD1, NEK6, NEK9, NEU1,
NF1, NF2, NFIL3, NGRN, NIBAN2, NIPSNAP1, NKIRAS2, NME4, NOA1, NOMO2, NPC1L1, NPR1, NPTX2, NRAS, NRBP1, NRDC, NSF, NSMCE3, NSUN4, NUCLEOLIN, NUDC, NUP205, NUP50, NUP93, NUP98,
OAT, OBSCN, OPHN1, OSBP, OSBPL10, OSBPL11, OSBPL3, OSBPL8, OSGEP, OTUD4, OXA1L, OXSR1, PABPC1, PABPC4, PACSIN2, PADI2, PALD1, PARS2, PCBP2, PCCB, PCTP, PCYOX1, PDCD4, PDCD6, PDCD6IP,
PDHA2, PDK3, PDLIM1, PDLIM4, PDS5A, PDS5B, PDZD8, PELO, PFDN2, PGAM5, PGD, PGRMC1, PHB1, PHB2, PHF20, PHF6, PHLDA2, PHLDA3, PI4KA, PICK1, PIK3C2B, PIK3R1, PIK3R4, PIN1, PITPNA,
PITPNB, PITPNM1, PITX2, PKM, PKN2, PLA2G4A, PLA2G4B, PLEC, PLEK2, PLEKHA1, PLEKHA2, PLEKHA5, PLEKHA7, PLEKHF2, PLEKHG3, PLEKHH1, PLIN3, PLOD2, PLS1, PMF1, PML, PMPCA, PMPCB, PNPT1, POLDIP2,
POLG, POLR2H, POLR3A, POLRMT, POP4, PPA2, PPIP5K2, PPM1A, PPM1B, PPP1CA, PPP1CB, PPP1R7, PPP1R9B, PPP2CA, PPP2R1B, PPP2R2A, PPP2R3B, PPP2R5C, PPP2R5E, PPP4R3A, PPP5C, PPP6C, PPP6R3, PPT1, PRAF2,
PRDX1, PRDX4, PRDX5, PREX2, PRG4, PRKAA1, PRKAB1, PRKAG1, PRKAR1B, PRKAR2A, PRKCD, PRKDC, PRKN, PRMT5, PRORP, PRPF8, PRR11, PRRC2A, PSAP, PSEN1, PSMA3, PSMC1, PSMC2, PSMC5, PSMD2,
PSMD3, PTBP1, PTCD1, PTCD3, PTGES3, PTK2, PTK2B, PTP4A1, PTPN1, PTPN6, PTPN9, PTS, PUS1, PUSL1, PYCR2, QPCTL, RAB10, RAB11B, RAB11FIP5, RAB13, RAB14, RAB17, RAB18, RAB19, RAB1A,
RAB1B, RAB20, RAB21, RAB23, RAB25, RAB2A, RAB33B, RAB35, RAB3GAP1, RAB3GAP2, RAB43, RAB5A, RAB5B, RAB5C, RAB6A, RAB7A, RAB8A, RAB9A, RABAC1, RABEP1, RABL2A, RABL3, RABL6, RAC1, RACGAP1,
RACK1, RAD50, RAG1, RALA, RALB, RALGAPA1, RAN, RANBP1, RANBP17, RANGAP1, RAP1A, RAP1GDS1, RAP2B, RAPGEF4, RARS1, RARS2, RASL11A, RB1, RBBP7, RBFA, RBFOX2, RBM10, RBM39, RBX1, RCC1L,
RCN2, REPS1, RFC3, RFX7, RHBDD2, RHEB, RHOA, RHOF, RHOG, RHOT1, RHOT2, RIC8A, RIF1, RIMS1, RIMS2, RIN1, RINT1, RMND1, RNF2, ROCK1, RPL11, RPL12, RPL13, RPL18, RPL21,
RPL23, RPL24, RPL26L1, RPL27, RPL27A, RPL29, RPL3, RPL31, RPL35, RPL38, RPL5, RPL6, RPL7, RPL8, RPLP0, RPLP1, RPN1, RPN2, RPP30, RPRD2, RPS10P5, RPS12, RPS16, RPS18, RPS2,
RPS21, RPS25, RPS26, RPS27, RPS27L, RPS3A, RPS5, RPS6KA1, RPS6KA3, RPS6KA4, RPS6KA5, RPS7, RPS9, RPUSD3, RPUSD4, RRAS, RRAS2, RRM1, RRP1B, RSF1, RSU1, RTN3, RUFY1, RUNX1, RUNX2,
RUVBL1, RUVBL2, RYK, S100A11, SACM1L, SACS, SAMD9L, SAR1A, SARS2, SBNO2, SCAMP1, SCAMP2, SCAMP3, SCAMP4, SCARB2, SCFD1, SCFD2, SCO2, SCP2, SCYL1, SDF2L1, SDF4, SDHA, SEC11C, SEC22B,
SEC23A, SEC31A, SEC61A1, SEC61B, SEC61G, SEL1L, SELENBP1, SEPTIN10, SEPTIN11, SEPTIN14, SEPTIN2, SEPTIN7, SEPTIN8, SEPTIN9, SERPINH1, SETX, SF3B3, SFT2D2, SFT2D3, SFXN1, SGK3, SGO2, SH2D3A, SH3BP1, SH3GL2,
SH3GLB1, SH3GLB2, SH3RF1, SHANK2, SHB, SHD, SHE, SHMT2, SIGMAR1, SIPA1L3, SKP1, SLC16A1, SLC1A5, SLC25A1, SLC25A10, SLC25A11, SLC25A12, SLC25A13, SLC25A18, SLC25A19, SLC25A21, SLC25A22, SLC25A3, SLC25A33, SLC25A4,
SLC25A5, SLC25A6, SLC2A1, SLC30A9, SLC39A7, SLC3A2, SLC7A5, SLIRP, SMAD2, SMAD4, SMARCA5, SMC1A, SMC2, SMC3, SMC4, SMC6, SMTN, SMYD4, SNAP23, SNAP29, SNAPIN, SNF8, SNPH, SNRPD2, SNRPF,
SNTB2, SNX1, SNX12, SNX13, SNX14, SNX15, SNX17, SNX19, SNX2, SNX27, SNX3, SNX4, SNX5, SNX6, SNX7, SNX8, SNX9, SPATA31H1, SPC25, SPECC1L, SPTBN1, SPTLC1, SQOR, SRPRB, SSBP1,
SSR1, SSR3, SSR4, ST6GALNAC6, STAG1, STAM, STAMBPL1, STARD10, STARD5, STARD7, STAT1, STAT2, STAT3, STAT5A, STAT5B, STAT6, STEAP3, STIP1, STK38, STK39, STOML2, STT3A, STUB1, STX12, STX16,
STX17, STX18, STX3, STX4, STX5, STX7, STXBP2, STXBP3, SUCLA2, SUCLG1, SUCLG2, SUPV3L1, SWAP70, SYK, SYNE1, SYNE2, SYNJ2BP, TAF2, TAGLN2, TAOK1, TAOK3, TAP1, TAP2, TARS2, TBC1D1,
TBC1D10B, TBC1D15, TBC1D17, TBC1D4, TBC1D9B, TBL2, TCP1, TDG, TEC, TECR, TEFM, TELO2, TENM2, TEX2, TFAM, TFB1M, TFRC, TGFBRAP1, THNSL1, THOC2, TIMM13, TIMM21, TIMM23, TIMM50, TIMMDC1,
TJP1, TJP2, TLN1, TLN2, TM9SF1, TMED1, TMED10, TMEM131L, TMEM33, TMLHE, TMPO, TMPRSS11A, TNFAIP8, TNFRSF18, TNK1, TNPO1, TNR, TNRC6A, TNRC6B, TNS2, TOM1, TOMM22, TOMM70, TOP1, TP53,
TP53BP2, TPH1, TPP1, TPX2, TRABD2A, TRAFD1, TRAK1, TRAP1, TRAPPC3, TRAPPC4, TRAPPC5, TRIM21, TRIM24, TRIM28, TRMT10C, TRPM1, TRRAP, TRUB2, TSC1, TSG101, TTC19, TTI1, TUBA1A, TUBA1B, TUBA1C,
TUBA4A, TUBB, TUBB2B, TUBB3, TUBB4A, TUBB4B, TUBB6, TUBGCP2, TUFM, TWNK, TXLNA, TXLNG, TXN, UBA1, UBA52, UBC, UBD, UBE2S, UBTF, UCHL3, UHRF1, ULK3, UNC93B1, UQCRC1, UQCRC2,
UQCRFS1, URGCP, USE1, USH1C, USO1, USP10, USP36, USP48, USP7, USP8, USP9X, VAC14, VAMP3, VAMP7, VAMP8, VAPA, VAPB, VARS2, VASP, VAV2, VCP, VDAC1, VDAC3, VIM, VIPAS39,
VPS11, VPS16, VPS18, VPS25, VPS26A, VPS28, VPS29, VPS33A, VPS33B, VPS35, VPS36, VPS37B, VPS39, VPS45, VPS4A, VPS4B, VPS51, VPS52, VRK1, VTA1, VTI1A, WASF2, WASH2P, WASHC2A, WASHC4,
WASHC5, WASL, WDFY1, WDFY3, WDR6, WDR77, WIPF1, WLS, XKRX, XPO1, XPO4, XPO5, XPO7, XPOT, XRCC6, XYLT1, YAF2, YARS2, YBX1, YIF1A, YKT6, YME1L1, ZBTB18, ZBTB40, ZC3H18,
ZC3H7B, ZFHX3, ZFPL1, ZFYVE1, ZNF106, ZNF354B, ZNF541, ZNF586, ZNF703, ZNF740, ZW10, ZWILCH, ZWINT, ZZEF1

Link: http://www.ncbi.nlm.nih.gov/gene/55750
